Compound: NITREFAZOLE
Species: Homo sapiens
Database: Probes & Drugs

Targets (7):
- ADH1A (alcohol dehydrogenase 1A (class I), alpha polypeptide): inhibitor; drug target
- ADH1B (alcohol dehydrogenase 1B (class I), beta polypeptide): inhibitor; drug target
- ADH7 (alcohol dehydrogenase 7 (class IV), mu or sigma polypeptide): inhibitor; drug target
- ADH1C (alcohol dehydrogenase 1C (class I), gamma polypeptide): inhibitor; drug target
- ADH4 (alcohol dehydrogenase 4 (class II), pi polypeptide): inhibitor; drug target
- ADH6 (alcohol dehydrogenase 6 (class V)): inhibitor; drug target
- ADH5 (alcohol dehydrogenase 5 (class III), chi polypeptide): inhibitor; drug target
